Organism: Homo sapiens
Source: Harmonizome dataset HMDB Metabolites of Enzymes
Set type: metabolite
Association: protein-metabolite associations by manual literature curation
Measurement: association by literature curation

Genes (34):
APOA1, APOA4, APOA5, APOB, APOC3, APOE, CD36, CEL, CES1, CETP, CPT1A, CPT1B, CPT2, DGAT1, DGAT2, LIPA, LIPC, LIPE, LIPF, LIPG, LPL, MGLL, MOGAT1, MOGAT2, MOGAT3,
MTTP, P4HB, PLB1, PNLIP, PNLIPRP1, PNLIPRP2, PNPLA3, PNPLA4, SLC27A1

Gene list: TG(18:3(9Z,12Z,15Z)/18:2(9Z,12Z)/20:4(8Z,11Z,14Z,17Z))
Link: http://www.hmdb.ca/metabolites/HMDB55255
